# regulation of immune complex clearance by monocytes and macrophages (GO:0090264)

Organism: Homo sapiens
Source: miEAA, GO Annotations indirect mature

microRNAs (1):
- hsa-miR-18a-5p
